Organism: Homo sapiens
Source: Human Phenotype Ontology gene annotations

Genes with this phenotype in their diseases (8):
- ALPK3 (alpha kinase 3): cardiomyopathy, familial hypertrophic 27 (OMIM:618052, 2/12)
- GJA5 (gap junction protein alpha 5): atrial fibrillation, familial, 11 (OMIM:614049, 1/3)
- IRX5 (iroquois homeobox 5): craniofacial dysplasia - osteopenia syndrome (OMIM:611174, 4/6)
- JUP (junction plakoglobin): Naxos disease (OMIM:601214, 19/26); arrhythmogenic right ventricular dysplasia 12 (OMIM:611528, 1/1)
- PKP2 (plakophilin 2): arrhythmogenic right ventricular dysplasia 9 (OMIM:609040, 15/25)
- PRKAG2 (protein kinase AMP-activated non-catalytic subunit gamma 2): lethal congenital glycogen storage disease of heart (OMIM:261740, 1/5); hypertrophic cardiomyopathy 6 (OMIM:600858, 4/5); Wolff-Parkinson-White syndrome (OMIM:194200)
- RNU6ATAC (RNA, U6atac small nuclear): Mendez-Johnson immunoneurologic syndrome (OMIM:621585, 1/1)
- TMEM43 (transmembrane protein 43): arrhythmogenic right ventricular dysplasia 5 (OMIM:604400)

Phenotype: Prolonged QRS complex
Increased time for the complex comprised of the Q wave, R wave, and S wave as measured by the electrocardiogram (EKG).. In adults, normal values are 0.06 - 0.10 sec.
Identifier: HP:0006677
Synonyms: Intraventricular conduction delay; Prolonged QRS complex on EKG; QRS widening
Parent terms: is a Abnormal QRS complex
